15345052
Rattus norvegicus, miEAA, miRBase Pubmed precursor

microRNAs (69):
- rno-mir-7a-1
- rno-mir-191a
- rno-mir-130a
- rno-mir-132
- rno-mir-92a-1
- rno-mir-136
- rno-mir-129-2
- rno-mir-154
- rno-mir-99b
- rno-mir-181a-1
- rno-mir-99a
- rno-mir-150
- rno-mir-138-2
- rno-mir-300
- rno-let-7c-2
- rno-mir-338
- rno-mir-140
- rno-mir-345
- rno-mir-125a
- rno-mir-30b
- rno-mir-129-1
- rno-mir-124-1
- rno-let-7c-1
- rno-mir-138-1
- rno-mir-124-3
- rno-mir-29a
- rno-mir-29b-1
- rno-let-7i
- rno-mir-24-2
- rno-mir-101b
- rno-mir-125b-1
- rno-mir-128-1
- rno-mir-103-1
- rno-mir-29c-2
- rno-mir-92a-2
- rno-mir-24-1
- rno-mir-30c-2
- rno-mir-9a-3
- rno-mir-323
- rno-let-7b
- rno-mir-30c-1
- rno-mir-325
- rno-mir-28
- rno-let-7a-1
- rno-mir-29c-1
- rno-let-7d
- rno-mir-9a-2
- rno-mir-185
- rno-mir-124-2
- rno-mir-16
- rno-mir-145
- rno-mir-93
- rno-mir-139
- rno-mir-29b-3
- rno-mir-125b-2
- rno-mir-17-1
- rno-mir-9a-1
- rno-let-7a-2
- rno-mir-421
- rno-mir-324
- rno-mir-17-2
- rno-mir-146a
- rno-mir-127
- rno-mir-342
- rno-mir-26b
- rno-mir-128-2
- rno-mir-7a-2
- rno-mir-29b-2
- rno-mir-142
